# meiotic telomere clustering

Organism: Macaca mulatta
Source: Gene Ontology annotations
Aspect: biological process
Evidence codes: IEA electronic annotation

The cell cycle process in which the dynamic reorganization of telomeres occurs in early meiotic prophase, during which meiotic chromosome ends are gathered in a bouquet arrangement at the inner surface of the nuclear envelope proximal to the spindle pole body. This plays an important role in progression through meiosis and precedes synapsis.

Genes annotated directly (3):
- TERB2 (telomere repeat binding bouquet formation protein 2): involved in, IEA
- MAJIN (membrane anchored junction protein): involved in, IEA
- TERB1 (telomere repeat binding bouquet formation protein 1): involved in, IEA

Further genes annotated to more specific terms (2):
SUN1, FBXO47

Identifier: GO:0045141
Parent terms: is a telomere localization; is a chromosome organization involved in meiotic cell cycle; is a chromosome localization to nuclear envelope involved in homologous chromosome segregation
Child terms with annotated genes: meiotic telomere tethering at nuclear periphery (5)
